Organism: Drosophila melanogaster
Source: FlyBase phenotype annotations (phenotypic class, or the anatomical structure affected)

Genes whose perturbation gives this phenotype (25):
- alpha-Spec (alpha Spectrin): α-Spec<rg35> PMID:8276898
- arr (arrow): arr<4> PMID:8653793; arr<L1> PMID:8653793; arr<12-1> PMID:8653793; 1 more
- Atg101 (Autophagy-related 101): Atg101<6h> (prepupal stage) PMID:30760524
- Atg8a (Autophagy-related 8a): Atg8a<KG07569> (P-stage) PMID:25882046; Atg8a<MI13726-TG4.0> (P-stage) PMID:33249988
- CG14435 (uncharacterized protein): detr<MB05816> (larval stage) PMID:38360932; detr<1> (larval stage) PMID:38360932
- corto (corto): corto<420> PMID:9463384
- Diap1 (Death-associated inhibitor of apoptosis 1): Diap1<RNAi.hs> (heat sensitive) PMID:15150408
- dpp (decapentaplegic): dpp<s11> PMID:8365566; dpp<s22> PMID:8365566; dpp<s2> (larval stage) PMID:28826503; 4 more
- EcR (Ecdysone receptor): EcR<GAL4::LBD.hs> (heat sensitive) PMID:11923209
- gbb (glass bottom boat): gbb<D8> PMID:9521913; gbb<1> PMID:10353905; gbb<D4> PMID:9521913
- hop (hopscotch): hop<T42> PMID:9032284
- if (inflated): if<9> PMID:9539430; if<Q2B> PMID:9539430; if<26> PMID:9539430; 40 more
- l(1)air16 (lethal aberrant immune response 16): l(1)air16<c> PMID:1907895
- Mad (Mothers against dpp): Mad<12> PMID:10075933
- Med (Medea): Med<4> PMID:9502724; Med<2> PMID:7705627
- Mef2 (Myocyte enhancer factor 2): Mef2<113> PMID:7556894
- Mmp2 (Matrix metalloproteinase 2): Mmp2<W307stop> (P-stage) PMID:12530966
- Mtp (Microsomal triacylglycerol transfer protein): Mtp<Δex1> (first instar larval stage) PMID:22844248
- mys (myospheroid): mys<11> PMID:8026331
- nej (nejire): nej<3> PMID:10075933
- Pngl (PNGase-like): Pngl<ex14> (larval stage) PMID:28826503; Pngl<ex18> (larval stage) PMID:28826503; Pngl<ex20> (larval stage) PMID:28826503
- pnt (pointed): pnt<Δ88> PMID:9521915; pnt<2> PMID:9521915
- Ptp52F (Protein tyrosine phosphatase 52F): Ptp52F<18.3> (prepupal stage) PMID:24550005
- tkv (thickveins): tkv<8> PMID:7720555
- vn (vein): vn<10567> PMID:9649506; vn<γ4> PMID:9649506

Phenotype: gastric caecum
Blind sac that branches from the anterior-most region of the embryonic/larva midgut (ventriculus). There are four of these per animal. Their cells have a similar morphology to those of the midgut epithelium.
Identifier: FBbt:00005781
Synonyms: embryonic/larval gastric caecum; larval gastric caecum
Parent terms: is a anterior endoderm derivative; is a diverticulum of gut; part of embryonic/larval midgut; part of larval caeca region
